Term: ICD10:G47
Species: Homo sapiens
Database: DISEASES (Jensen lab), knowledge channel; confidence from 1 to 5

Genes annotated directly: confidence 5, MedlinePlus (8):
- CHKB (choline kinase beta)
- CPT1B (carnitine palmitoyltransferase 1B)
- HLA-DQA1 (major histocompatibility complex, class II, DQ alpha 1)
- HLA-DQB1 (major histocompatibility complex, class II, DQ beta 1)
- HLA-DRB1 (major histocompatibility complex, class II, DR beta 1)
- P2RY11 (purinergic receptor P2Y11)
- TNF (tumor necrosis factor)
- TNFRSF1B (TNF receptor superfamily member 1B)
